Organism: Homo sapiens
Source: Harmonizome dataset GeneRIF Biological Term Annotations
Set type: biological term
Association: gene-biological term associations from literature-supported statements describing functions of genes
Measurement: association by literature curation

Genes (74):
- ADAM19 (ADAM metallopeptidase domain 19)
- ANK1 (ankyrin 1)
- ANP32E (acidic nuclear phosphoprotein 32 family member E)
- AP3B2 (adaptor related protein complex 3 subunit beta 2)
- APP (amyloid beta precursor protein)
- ARAF (A-Raf proto-oncogene, serine/threonine kinase)
- BRCA2 (BRCA2 DNA repair associated)
- C1S (complement C1s)
- CCR3 (C-C motif chemokine receptor 3)
- CD34 (CD34 molecule)
- CHEK1 (checkpoint kinase 1)
- CHEK2 (checkpoint kinase 2)
- CLDND1 (claudin domain containing 1)
- CMTM8 (CKLF like MARVEL transmembrane domain containing 8)
- CST9 (cystatin 9)
- CYP1A1 (cytochrome P450 family 1 subfamily A member 1)
- DPP4 (dipeptidyl peptidase 4)
- ELP5 (elongator acetyltransferase complex subunit 5)
- EPM2A (EPM2A glucan phosphatase, laforin)
- EPM2AIP1 (EPM2A interacting protein 1)
- EPOR (erythropoietin receptor)
- ERBB2 (erb-b2 receptor tyrosine kinase 2)
- F2 (coagulation factor II, thrombin)
- FAM161A (FAM161 centrosomal protein A)
- FGB (fibrinogen beta chain)
- FLNA (filamin A)
- FLT3 (fms related receptor tyrosine kinase 3)
- FURIN (furin, paired basic amino acid cleaving enzyme)
- GAPDH (glyceraldehyde-3-phosphate dehydrogenase)
- GDAP1 (ganglioside induced differentiation associated protein 1)
- GDF15 (growth differentiation factor 15)
- GNB5 (G protein subunit beta 5)
- GRIN3A (glutamate ionotropic receptor NMDA type subunit 3A)
- ICOSLG (inducible T cell costimulator ligand)
- IFNAR1 (interferon alpha and beta receptor subunit 1)
- IGFBP5 (insulin like growth factor binding protein 5)
- IKBKB (inhibitor of nuclear factor kappa B kinase subunit beta)
- INHBE (inhibin subunit beta E)
- ISCA1 (iron-sulfur cluster assembly 1)
- ITCH (itchy E3 ubiquitin protein ligase)
- KIF5B (kinesin family member 5B)
- LBP (lipopolysaccharide binding protein)
- LIN7B (lin-7 cell polarity scaffold B)
- LYPD6 (LY6/PLAUR domain containing 6)
- MAP1B (microtubule associated protein 1B)
- MST1 (macrophage stimulating 1)
- MYL11 (myosin light chain 11)
- NELFCD (negative elongation factor complex member C/D)
- NFE2L2 (NFE2 like bZIP transcription factor 2)
- NR3C1 (nuclear receptor subfamily 3 group C member 1)
- PDGFRA (platelet derived growth factor receptor alpha)
- PDGFRB (platelet derived growth factor receptor beta)
- PDLIM7 (PDZ and LIM domain 7)
- PI4KA (phosphatidylinositol 4-kinase alpha)
- PI4KB (phosphatidylinositol 4-kinase beta)
- PLPPR5 (phospholipid phosphatase related 5)
- POLK (DNA polymerase kappa)
- PPM1K (protein phosphatase, Mg2+/Mn2+ dependent 1K)
- RAP2B (RAP2B, member of RAS oncogene family)
- RHEB (Ras homolog, mTORC1 binding)
- RIPK2 (receptor interacting serine/threonine kinase 2)
- RTKN (rhotekin)
- RUNDC3B (RUN domain containing 3B)
- SCFV (single-chain Fv fragment)
- SERPINB13 (serpin family B member 13)
- SGCA (sarcoglycan alpha)
- SGMS1 (sphingomyelin synthase 1)
- SQLE (squalene epoxidase)
- TBL1XR1 (TBL1X/Y related 1)
- TP53 (tumor protein p53)
- TRAF3 (TNF receptor associated factor 3)
- WWP1 (WW domain containing E3 ubiquitin protein ligase 1)
- WWP2 (WW domain containing E3 ubiquitin protein ligase 2)
- ZNF284 (zinc finger protein 284)

Gene set: library
